Organism: Drosophila melanogaster
Source: Alliance of Genome Resources curated wild-type expression

Genes expressed here (9):
- 5-HT7 (5-hydroxytryptamine (serotonin) receptor 7): (adult stage, in situ reporter) PMID:21674056
- Poxn (Pox neuro): (adult stage, in situ reporter) PMID:31285267
- Alp4 (Alkaline phosphatase 4): (adult stage, in situ reporter) PMID:32916090
- Sema1a (Semaphorin 1a): (pharate adult stage P9, immunohistochemistry) PMID:28632130; (pupal stage P6, immunohistochemistry) PMID:28632130; 1 more
- Rdl (Resistant to dieldrin): (adult stage, in situ reporter) PMID:28632130
- 14-3-3zeta (14-3-3zeta): (adult stage, immunohistochemistry) PMID:8938125
- Gad1 (Glutamic acid decarboxylase 1): (adult stage, in situ reporter) PMID:28632130
- PlexA (Plexin A): (pupal stage P6, immunohistochemistry) PMID:28632130; (pharate adult stage P8, immunohistochemistry) PMID:28632130
- VGlut (Vesicular glutamate transporter): (adult stage, immunohistochemistry) PMID:18302156; (adult stage, in situ reporter) PMID:18302156

Further genes annotated to more specific terms (16):
ftz, ccb, 5-HT2A, ChAT, pdm3, Dop1R1, oc, D, hec, ple, Nmdar2, lilli, FMRFa, SLC5A11, PyK, drk

Structure: adult ellipsoid body ring neuron
Large field neuron that forms ring-shaped arborizations in the ellipsoid body that circle the ellipsoid body canal (Hanesch et al., 1989). These arborizations may form complete or partial rings (Hanesch et al., 1989). There are two main subtypes, which can be distinguished by their extent of arborization outside of the ellipsoid body and their developmental origin (Hanesch et al., 1989; Omoto et al., 2018).
Identifier: FBbt:00003649
Parent terms: is a large field neuron of the central complex
Child terms with annotated genes: adult ellipsoid body extrinsic ring neuron (3); adult ellipsoid body R-neuron (19)
